Gigantism
Homo sapiens, Enrichr library DisGeNET

Set type: genes associated with a disease
Resource: https://www.disgenet.org

Genes (11):
- AIP (AHR interacting HSP90 co-chaperone)
- ANKRD26 (ankyrin repeat domain 26)
- DMD (dystrophin)
- GH1 (growth hormone 1)
- GPR101 (G protein-coupled receptor 101)
- H19 (H19 imprinted maternally expressed transcript)
- HMGA2 (high mobility group AT-hook 2)
- IGF2 (insulin like growth factor 2)
- IGSF1 (immunoglobulin superfamily member 1)
- PRL (prolactin)
- STMN1 (stathmin 1)
